signal transduction in response to DNA damage
Gallus gallus, Gene Ontology annotations

A cascade of processes induced by the detection of DNA damage within a cell.

Identifier: GO:0042770
Synonyms: DNA damage response, signal transduction; response to DNA damage stimulus by intracellular signaling cascade
Parent terms: is a DNA damage response; is a intracellular signal transduction
Child terms with annotated genes: DNA damage checkpoint signaling (67); DNA damage response, signal transduction by p53 class mediator (19); DNA damage response, signal transduction resulting in transcription (1)
Aspect: biological process
Evidence codes: IEA electronic annotation; IMP mutant phenotype; ISS sequence or structural similarity

Genes annotated directly (3):
- CEP63 (centrosomal protein 63): involved in, IMP PMID:19182792
- CHEK1 (checkpoint kinase 1): involved in, ISS
- YAP1 (Yes associated protein 1): involved in, ISS

Genes annotated directly: involved in, IEA (8):
A0A8V0ZGA5, ABL1, ATM, FBXO31, GRB2, MAPK14, RBX1, RNF8

Further genes annotated to more specific terms (82):
- ABRAXAS1 (abraxas 1, BRCA1 A complex subunit)
- ACER2 (alkaline ceramidase 2)
- ATF2 (activating transcription factor 2)
- ATR (ATR serine/threonine kinase)
- ATRIP (ATR interacting protein)
- ATRX (ATRX, chromatin remodeler)
- BLM (Bloom syndrome RecQ like helicase)
- BRCA1 (BRCA1 DNA repair associated)
- BRCC3 (BRCA1/BRCA2-containing complex subunit 3)
- BRE (brain and reproductive organ-expressed (TNFRSF1A modulator))
- CASP2 (caspase 2)
- CCND1 (cyclin D1)
- CDK1 (cyclin dependent kinase 1)
- CDK5RAP3 (CDK5 regulatory subunit associated protein 3)
- CHEK2 (checkpoint kinase 2)
- CLOCK (clock circadian regulator)
- CLSPN (claspin)
- CRADD (CASP2 and RIPK1 domain containing adaptor with death domain)
- DONSON (downstream neighbor of SON)
- DOT1L (DOT1 like histone lysine methyltransferase)
- DTL (denticleless E3 ubiquitin protein ligase homolog)
- DTX3L (deltex E3 ubiquitin ligase 3L)
- E2F1 (E2F transcription factor 1)
- E2F7 (E2F transcription factor 7)
- EIF2AK4 (eukaryotic translation initiation factor 2 alpha kinase 4)
- EME1 (essential meiotic structure-specific endonuclease 1)
- EME2 (essential meiotic structure-specific endonuclease subunit 2)
- ERCC6 (ERCC excision repair 6, chromatin remodeling factor)
- FANCD2 (Fanconi anemia complementation group D2)
- FOXM1 (forkhead box M1)
- FZR1 (fizzy/cell division cycle 20 related 1)
- GLTSCR2 (glioma tumor suppressor candidate region gene 2)
- H2AX (H2A.X variant histone)
- HINFP (histone H4 transcription factor)
- HIPK2 (homeodomain interacting protein kinase 2)
- HUS1 (HUS1 checkpoint clamp component)
- INTS7 (integrator complex subunit 7)
- LRRC27 (leucine rich repeat containing 27)
- MAD2L2 (mitotic arrest deficient 2 like 2)
- MBTPS1 (membrane bound transcription factor peptidase, site 1)
- MDM2 (MDM2 proto-oncogene)
- MRE11 (MRE11 homolog, double strand break repair nuclease)
- MRNIP (MRN complex interacting protein)
- MSH6 (mutS homolog 6)
- MYO6 (myosin VI)
- NBN (nibrin)
- NDRG1 (N-myc downstream regulated 1)
- NEK11 (NIMA related kinase 11)
- PARP9 (poly(ADP-ribose) polymerase family member 9)
- PAXIP1 (PAX interacting protein 1)
- PLK1 (polo like kinase 1)
- PMS2 (PMS1 homolog 2, mismatch repair system component)
- PRKDC (protein kinase, DNA-activated, catalytic polypeptide)
- PRPF19 (pre-mRNA processing factor 19)
- RAD1 (RAD1 checkpoint DNA exonuclease)
- RAD17 (RAD17 checkpoint clamp loader component)
- RAD9A (RAD9 checkpoint clamp component A)
- RAD9B (RAD9 checkpoint clamp component B)
- RFWD3 (ring finger and WD repeat domain 3)
- RINT1 (RAD50 interactor 1)
- RPA2 (replication protein A2)
- RPS27L (ribosomal protein S27 like)
- RPS6KA6 (ribosomal protein S6 kinase A6)
- SDE2 (SDE2 telomere maintenance homolog)
- SESN2 (sestrin 2)
- STK38 (serine/threonine kinase 38)
- TAOK1 (TAO kinase 1)
- TAOK3 (TAO kinase 3)
- TFAP4 (transcription factor AP-4)
- TICRR (TOPBP1 interacting checkpoint and replication regulator)
- TIMELESS (timeless circadian clock)
- TIPIN (TIMELESS interacting protein)
- TIPRL (TOR signaling pathway regulator)
- TOPBP1 (topoisomerase (DNA) II binding protein 1)
- TP53BP1 (tumor protein p53 binding protein 1)
- TRIAP1 (TP53 regulated inhibitor of apoptosis 1)
- TSNAX (translin associated factor X)
- UFL1 (UFM1 specific ligase 1)
- UIMC1 (ubiquitin interaction motif containing 1)
- USP10 (ubiquitin specific peptidase 10)
- USP28 (ubiquitin specific peptidase 28)
- WAC (WW domain containing adaptor with coiled-coil)
